Organism: Mus musculus
Source: MSigDB 2026.2.Mm, Mammalian Phenotype Ontology

Members (19):
Aebp2, Anp32b, Araf, Dact1, Edn3, Ednrb, Gdnf, Gnai2, Ihh, Kif26a, Nup35, Ppia, Ret, Sall4, Slc9a3, Sox10, Srpk3, Tlx2, Tmem248

Set: MP_MEGACOLON
extreme dilation of the colon
Exact source: MP:0002731
